PD233506
Homo sapiens, Probes & Drugs

Targets (5):
- MAPT (microtubule associated protein tau): biochemical pActivity 4.8
- HTT (huntingtin): biochemical pActivity 4.6
- GAA (alpha glucosidase): biochemical pActivity 4.45
- ALDH1A1 (aldehyde dehydrogenase 1 family member A1): biochemical pActivity 4.4
- RORC (RAR related orphan receptor C): biochemical pActivity 6.45
